Disease: spermatogenic failure 15
Species: Danio rerio
Database: Alliance of Genome Resources disease annotations
Description: A spermatogenic failure that is characterized by autosomal recessive inheritance of azoospermia that has material basis in mutation in the SYCE1 gene on chromosome 10q26.
Identifier: DOID:0070172
Synonyms: SPGF15
Parent terms: is a autosomal recessive disease; is a spermatogenic failure; is a azoospermia
Evidence codes: IEA electronic annotation

Associated genes (1):
- si:ch211-199g17.9 (si:ch211-199g17.9): implicated via orthology, IEA based on SYCE1 (Hsa)
